Takayasu's arteritis
Caenorhabditis elegans, Alliance of Genome Resources disease annotations

A vasculitis that involves inflammation of the aorta that carries blood from the heart to the rest of the body.

Identifier: DOID:2508
Synonyms: aortic arch arteritis; aortitis syndrome; idiopathic aortitis; pulseless disease; Takayasu's disease; Takayasu arteritis
Parent terms: is a Aortic Arch Syndromes; is a Arteritis; is a vascular skin disease
Evidence codes: IEA electronic annotation

Associated genes (4):
- zmp-6 (Peptidase metallopeptidase domain-containing protein): marker via orthology, IEA based on MMP3 (Hsa)
- K03B8.6 (uncharacterized protein): marker via orthology, IEA based on MMP9 (Hsa)
- mxl-2 (Max-like protein homolog 2): implicated via orthology, IEA based on MLX (Hsa)
- zmp-5 (Peptidase metallopeptidase domain-containing protein): marker via orthology, IEA based on MMP3 (Hsa)
